Disease: Bronchial Hyperreactivity
Species: Homo sapiens
Database: Comparative Toxicogenomics Database
Identifier: MESH:D016535

Marker or mechanism genes (13):
- ADAM33 (ADAM metallopeptidase domain 33): PMID 17061022
- CALCA (calcitonin related polypeptide alpha): PMID 15127121, 16777450
- CCL12: PMID 12388339
- CCL2 (C-C motif chemokine ligand 2): PMID 12388339
- CXCL1 (C-X-C motif chemokine ligand 1): PMID 12388339
- ICAM1 (intercellular adhesion molecule 1): PMID 17014439
- IL13 (interleukin 13): PMID 12654629, 23434795
- IL33R (interleukin 33 receptor): PMID 32777237
- NGF (nerve growth factor): PMID 22871964
- PTGS1 (prostaglandin-endoperoxide synthase 1): PMID 17508966
- TAC1 (tachykinin precursor 1): PMID 16777450
- TRPA1 (transient receptor potential cation channel subfamily A member 1): PMID 19458046
- VIP (vasoactive intestinal peptide): PMID 15127121, 15144609

Therapeutic target genes (1):
- IL1RN (interleukin 1 receptor antagonist): PMID 14754758
